# nuclear DNA replication

Organism: Dictyostelium discoideum
Source: Gene Ontology annotations
Aspect: biological process
Evidence codes: IBA biological aspect of ancestor

The DNA-dependent DNA replication that occurs in the nucleus of eukaryotic organisms as part of the cell cycle.

Genes annotated directly (1):
- DDB_G0285805 (hypothetical protein): involved in, IBA

Further genes annotated to more specific terms (11):
- mcm6 (MCM family protein)
- polD2 (DNA polymerase delta subunit 2)
- DDB_G0273611 (hypothetical protein)
- polA1 (DNA polymerase alpha catalytic subunit)
- lig1 (DNA ligase I)
- DDB_G0273139 (hypothetical protein)
- mcm3 (MCM family protein)
- gins1 (GINS complex subunit 1)
- mcm2 (MCM family protein)
- cdc45 (cell division cycle protein 45)
- mcm4 (MCM family protein)

Identifier: GO:0033260
Synonyms: DNA replication involved in S phase; DNA replication involved in S-phase; nuclear cell cycle DNA replication
Parent terms: is a cell cycle DNA replication
Child terms with annotated genes: DNA replication preinitiation complex assembly (1); nuclear cell cycle DNA replication initiation (4); DNA strand elongation involved in nuclear cell cycle DNA replication (1); mitotic DNA replication (11)
